Organism: Mus musculus
Source: miEAA, GO Annotations indirect mature

microRNAs (10):
- mmu-miR-425-5p
- mmu-miR-26a-5p
- mmu-miR-222-3p
- mmu-miR-223-3p
- mmu-miR-30e-5p
- mmu-miR-495-3p
- mmu-miR-143-5p
- mmu-miR-1192
- mmu-miR-221-3p
- mmu-miR-503-5p

microRNA set: negative regulation of epithelial cell proliferation involved in prostate gland development (GO:0060770)
